ESC/E(Z) complex
Rattus norvegicus, Gene Ontology annotations

A multimeric protein complex that can methylate lysine-27 and lysine-9 residues of histone H3. In Drosophila the core subunits of the complex include ESC, E(Z), CAF1 (NURF-55) and SU(Z)12. In mammals the core subunits of the complex include EED, EZH2, SUZ12 and RBBP4.

Identifier: GO:0035098
Synonyms: Extra Sex Combs/Enhancer of Zeste complex; polycomb repressive complex 2; PRC2 complex
Parent terms: is a PcG protein complex; is a histone methyltransferase complex
Aspect: cellular component
Evidence codes: IBA biological aspect of ancestor; IEA electronic annotation; ISO sequence orthology; ISS sequence or structural similarity

Genes annotated directly (9):
- Dnmt3l (DNA methyltransferase 3 like): colocalizes with, ISS | part of, ISO
- Epop (elongin BC and polycomb repressive complex 2 associated protein): colocalizes with, IEA | part of, ISO
- Ezh2 (enhancer of zeste 2 polycomb repressive complex 2 subunit): part of, IEA; ISO
- Jarid2 (jumonji and AT-rich interaction domain containing 2): part of, IEA; ISO
- Phf1 (PHD finger protein 1): part of, IEA; ISO
- Phf19 (PHD finger protein 19): colocalizes with, IEA | part of, IEA; ISO
- Rbbp4 (RB binding protein 4, chromatin remodeling factor): part of, IBA; ISO
- Rbbp4l1 (RB binding protein 4, chromatin remodeling factor like 1): part of, IBA; ISO
- Rbbp7 (RB binding protein 7, chromatin remodeling factor): part of, ISS; IBA; IEA; ISO

Genes annotated directly: part of, ISO (4):
- Hdac2 (histone deacetylase 2)
- Mtf2 (metal response element binding transcription factor 2)
- Sirt1 (sirtuin 1)
- Trim37 (tripartite motif-containing 37)

Genes annotated directly: part of, IBA; IEA; ISO (4):
Suz12, Eed, Ezh1, Aebp2
